# monosaccharide binding

Organism: Homo sapiens
Source: Gene Ontology annotations
Aspect: molecular function
Evidence codes: IBA biological aspect of ancestor; IEA electronic annotation; IPI physical interaction; ISS sequence or structural similarity

Binding to a monosaccharide. Monosaccharides are the simplest carbohydrates; they are polyhydroxy aldehydes H[CH(OH)]nC(=O)H or polyhydroxy ketones H[CHOH]nC(=O)[CHOH]mH with three or more carbon atoms. They form the constitutional repeating units of oligo- and polysaccharides.

Genes annotated directly (3):
- GPI (glucose-6-phosphate isomerase): enables, IBA; IEA
- FBP1 (fructose-bisphosphatase 1): enables, ISS; IEA
- ALPK1 (alpha kinase 1): enables, IPI with ADP-D-glycero-beta-D-manno-heptose(2-) PMID:30111836; IBA

Genes annotated directly: enables, IEA (5):
TALDO1, PFKL, FUOM, RPIA, PKLR

Further genes annotated to more specific terms (59):
ACR, ALDOA, ALDOB, ASGR1, ASGR2, CD207, CD209, CLEC10A, CLEC17A, CLEC4A, CLEC4D, CLEC4G, CLEC4M, CLEC6A, CLN5, COLEC10, COLEC11, COLEC12, EGLN1, EGLN2, EGLN3, ENG, G6PD, GALK1, GCK,
GYS1, HK1, HK2, HK3, HKDC1, IGF2R, KHK, LGALS9, LMAN1, LMAN1L, LMAN2, LMAN2L, MBL2, MRC1, OGFOD1, OGFOD2, OGFOD3, P3H1, P3H2, P3H3, P4HA1, P4HA2, P4HA3, P4HTM, PFKM,
PHYH, PLOD1, PLOD2, PLOD3, PYGL, SELP, SLC2A3, SLC2A5, SLC2A8

Identifier: GO:0048029
Parent terms: is a carbohydrate binding; is a small molecule binding
Child terms with annotated genes: galactose binding (4); D-glucose binding (10); D-mannose binding (22); L-ascorbic acid binding (17); fucose binding (8); fructose binding (7)
